TRPC6 (Homo sapiens): relations recorded in curated interaction databases

TRPC6 interacts with ATP1A1 (BioGRID) [PMID 16025302]; FKBP1A (BioGRID) [PMID 15199065]; FYN (BioGRID/HPRD) [PMID 14761972]; ITPR1 (BioGRID) [PMID 14505576]; ITPR3 (IntAct/BioGRID/HPRD) [PMID 10611319, 11290752]; MX1 (BIND/IntAct/HPRD) [PMID 15757897]; ORAI1 (HPRD) [PMID 17360584]; RNF24 (BioGRID) [PMID 17850865]; SRC (BioGRID/HPRD) [PMID 14761972]; TMEM208 (BioGRID) [PMID 31266804]; TRPC1 (BioGRID/HPRD) [PMID 12857742]; TRPC2 (BioGRID) [PMID 14699131]; TRPC3 (BioGRID/HPRD) [PMID 12032305, 12377790, 12857742, 15623527]; TRPC4 (BioGRID/HPRD) [PMID 12857742]; TRPC5 (BioGRID/HPRD) [PMID 12857742]; TRPC7 (BioGRID) [PMID 12032305]; TRPM2 (HPRD) [PMID 12032305, 12377790]; WDR83OS (BioGRID) [PMID 31266804].